Organism: Homo sapiens
Source: miEAA, GO Annotations indirect mature

microRNAs (1028):
hsa-let-7a-5p, hsa-let-7b-5p, hsa-let-7c-3p, hsa-let-7c-5p, hsa-let-7d-5p, hsa-let-7e-5p, hsa-let-7f-5p, hsa-let-7g-5p, hsa-let-7i-5p, hsa-miR-1-3p, hsa-miR-100-5p, hsa-miR-101-3p, hsa-miR-103a-3p, hsa-miR-105-5p, hsa-miR-106a-3p, hsa-miR-106a-5p, hsa-miR-106b-3p, hsa-miR-106b-5p, hsa-miR-107, hsa-miR-10a-5p, hsa-miR-10b-5p, hsa-miR-1180-5p, hsa-miR-1182, hsa-miR-1184, hsa-miR-1185-5p,
hsa-miR-1193, hsa-miR-1199-5p, hsa-miR-1205, hsa-miR-1207-5p, hsa-miR-122-3p, hsa-miR-122-5p, hsa-miR-1224-3p, hsa-miR-1225-3p, hsa-miR-1226-3p, hsa-miR-1227-3p, hsa-miR-1228-3p, hsa-miR-1233-3p, hsa-miR-1237-3p, hsa-miR-124-3p, hsa-miR-124-5p, hsa-miR-1247-3p, hsa-miR-1249-5p, hsa-miR-1252-3p, hsa-miR-1253, hsa-miR-1255a, hsa-miR-1255b-2-3p, hsa-miR-1255b-5p, hsa-miR-1256, hsa-miR-125a-3p, hsa-miR-125a-5p,
hsa-miR-125b-5p, hsa-miR-126-5p, hsa-miR-1260a, hsa-miR-1260b, hsa-miR-1262, hsa-miR-1266-5p, hsa-miR-127-5p, hsa-miR-1271-3p, hsa-miR-1273h-3p, hsa-miR-1273h-5p, hsa-miR-1275, hsa-miR-1277-3p, hsa-miR-1277-5p, hsa-miR-128-3p, hsa-miR-1281, hsa-miR-1282, hsa-miR-1283, hsa-miR-1285-3p, hsa-miR-1286, hsa-miR-1289, hsa-miR-129-5p, hsa-miR-1290, hsa-miR-1293, hsa-miR-1294, hsa-miR-1296-3p,
hsa-miR-1296-5p, hsa-miR-1297, hsa-miR-1298-3p, hsa-miR-1299, hsa-miR-1301-3p, hsa-miR-1302, hsa-miR-1303, hsa-miR-1304-3p, hsa-miR-1307-3p, hsa-miR-130a-3p, hsa-miR-130b-3p, hsa-miR-130b-5p, hsa-miR-132-3p, hsa-miR-1321, hsa-miR-1323, hsa-miR-1324, hsa-miR-133a-3p, hsa-miR-133b, hsa-miR-1343-3p, hsa-miR-135a-5p, hsa-miR-136-5p, hsa-miR-139-5p, hsa-miR-140-5p, hsa-miR-141-5p, hsa-miR-142-3p,
hsa-miR-142-5p, hsa-miR-143-3p, hsa-miR-143-5p, hsa-miR-144-3p, hsa-miR-145-5p, hsa-miR-1468-3p, hsa-miR-146a-5p, hsa-miR-146b-5p, hsa-miR-147a, hsa-miR-148a-3p, hsa-miR-148b-3p, hsa-miR-148b-5p, hsa-miR-149-3p, hsa-miR-149-5p, hsa-miR-150-5p, hsa-miR-152-3p, hsa-miR-154-5p, hsa-miR-155-5p, hsa-miR-15a-5p, hsa-miR-15b-5p, hsa-miR-16-1-3p, hsa-miR-16-2-3p, hsa-miR-16-5p, hsa-miR-17-3p, hsa-miR-17-5p,
hsa-miR-181a-2-3p, hsa-miR-181a-5p, hsa-miR-181b-5p, hsa-miR-181c-5p, hsa-miR-181d-5p, hsa-miR-1825, hsa-miR-1827, hsa-miR-185-3p, hsa-miR-185-5p, hsa-miR-186-3p, hsa-miR-186-5p, hsa-miR-188-3p, hsa-miR-18a-3p, hsa-miR-18a-5p, hsa-miR-18b-5p, hsa-miR-1909-3p, hsa-miR-190a-3p, hsa-miR-1910-3p, hsa-miR-1914-3p, hsa-miR-1914-5p, hsa-miR-1915-3p, hsa-miR-192-5p, hsa-miR-193a-3p, hsa-miR-193b-3p, hsa-miR-193b-5p,
hsa-miR-194-3p, hsa-miR-195-3p, hsa-miR-195-5p, hsa-miR-196a-3p, hsa-miR-196a-5p, hsa-miR-196b-5p, hsa-miR-197-3p, hsa-miR-1976, hsa-miR-199a-3p, hsa-miR-199a-5p, hsa-miR-199b-3p, hsa-miR-19a-3p, hsa-miR-19b-3p, hsa-miR-200b-3p, hsa-miR-200b-5p, hsa-miR-200c-3p, hsa-miR-200c-5p, hsa-miR-202-3p, hsa-miR-203a-3p, hsa-miR-203b-5p, hsa-miR-204-5p, hsa-miR-205-3p, hsa-miR-205-5p, hsa-miR-20a-5p, hsa-miR-20b-5p,
hsa-miR-21-5p, hsa-miR-210-3p, hsa-miR-2113, hsa-miR-2115-3p, hsa-miR-2116-3p, hsa-miR-212-3p, hsa-miR-212-5p, hsa-miR-214-3p, hsa-miR-215-5p, hsa-miR-216a-3p, hsa-miR-216a-5p, hsa-miR-216b-3p, hsa-miR-216b-5p, hsa-miR-218-2-3p, hsa-miR-218-5p, hsa-miR-219a-1-3p, hsa-miR-221-3p, hsa-miR-221-5p, hsa-miR-222-3p, hsa-miR-222-5p, hsa-miR-223-3p, hsa-miR-223-5p, hsa-miR-224-3p, hsa-miR-224-5p, hsa-miR-2278,
hsa-miR-2355-3p, hsa-miR-2355-5p, hsa-miR-2392, hsa-miR-23a-5p, hsa-miR-23b-3p, hsa-miR-23b-5p, hsa-miR-24-3p, hsa-miR-2467-3p, hsa-miR-25-3p, hsa-miR-25-5p, hsa-miR-2682-3p, hsa-miR-2682-5p, hsa-miR-26a-5p, hsa-miR-26b-5p, hsa-miR-27b-3p, hsa-miR-27b-5p, hsa-miR-28-5p, hsa-miR-2909, hsa-miR-296-3p, hsa-miR-296-5p, hsa-miR-298, hsa-miR-299-5p, hsa-miR-29b-2-5p, hsa-miR-301a-3p, hsa-miR-301b-3p,
hsa-miR-302a-3p, hsa-miR-302a-5p, hsa-miR-302b-3p, hsa-miR-302c-3p, hsa-miR-302d-3p, hsa-miR-302e, hsa-miR-3065-3p, hsa-miR-30a-3p, hsa-miR-30a-5p, hsa-miR-30b-3p, hsa-miR-30b-5p, hsa-miR-30c-1-3p, hsa-miR-30c-2-3p, hsa-miR-30c-5p, hsa-miR-30d-3p, hsa-miR-30d-5p, hsa-miR-30e-3p, hsa-miR-30e-5p, hsa-miR-31-3p, hsa-miR-31-5p, hsa-miR-3116, hsa-miR-3120-3p, hsa-miR-3121-5p, hsa-miR-3123, hsa-miR-3125,
hsa-miR-3126-3p, hsa-miR-3127-5p, hsa-miR-3128, hsa-miR-3129-5p, hsa-miR-3135b, hsa-miR-3139, hsa-miR-3140-5p, hsa-miR-3145-3p, hsa-miR-3148, hsa-miR-3150b-3p, hsa-miR-3153, hsa-miR-3154, hsa-miR-3156-5p, hsa-miR-3158-5p, hsa-miR-3160-5p, hsa-miR-3162-3p, hsa-miR-3163, hsa-miR-3166, hsa-miR-3167, hsa-miR-3168, hsa-miR-3174, hsa-miR-3175, hsa-miR-3177-5p, hsa-miR-3179, hsa-miR-3180-5p,
hsa-miR-3182, hsa-miR-3184-5p, hsa-miR-3185, hsa-miR-3187-3p, hsa-miR-3187-5p, hsa-miR-3188, hsa-miR-3189-5p, hsa-miR-3190-3p, hsa-miR-3198, hsa-miR-32-3p, hsa-miR-32-5p, hsa-miR-3202, hsa-miR-320a-3p, hsa-miR-320b, hsa-miR-320c, hsa-miR-320d, hsa-miR-320e, hsa-miR-324-3p, hsa-miR-324-5p, hsa-miR-328-3p, hsa-miR-329-3p, hsa-miR-329-5p, hsa-miR-330-3p, hsa-miR-331-3p, hsa-miR-335-5p,
hsa-miR-339-5p, hsa-miR-33a-5p, hsa-miR-33b-5p, hsa-miR-340-5p, hsa-miR-342-3p, hsa-miR-34a-5p, hsa-miR-34b-5p, hsa-miR-34c-3p, hsa-miR-34c-5p, hsa-miR-3605-5p, hsa-miR-3606-5p, hsa-miR-3609, hsa-miR-361-3p, hsa-miR-361-5p, hsa-miR-3612, hsa-miR-3613-3p, hsa-miR-3614-3p, hsa-miR-3616-5p, hsa-miR-3617-3p, hsa-miR-3617-5p, hsa-miR-3618, hsa-miR-3619-5p, hsa-miR-362-3p, hsa-miR-3622b-5p, hsa-miR-363-3p,
hsa-miR-363-5p, hsa-miR-3646, hsa-miR-3652, hsa-miR-3658, hsa-miR-3662, hsa-miR-3665, hsa-miR-3666, hsa-miR-3668, hsa-miR-367-3p, hsa-miR-3675-3p, hsa-miR-3678-3p, hsa-miR-3679-3p, hsa-miR-3679-5p, hsa-miR-3680-3p, hsa-miR-3680-5p, hsa-miR-3681-3p, hsa-miR-3689a-3p, hsa-miR-3689b-3p, hsa-miR-3689c, hsa-miR-3689d, hsa-miR-369-3p, hsa-miR-3691-3p, hsa-miR-3691-5p, hsa-miR-3692-5p, hsa-miR-371a-3p,
hsa-miR-371a-5p, hsa-miR-371b-5p, hsa-miR-372-3p, hsa-miR-372-5p, hsa-miR-373-3p, hsa-miR-373-5p, hsa-miR-374a-5p, hsa-miR-374b-5p, hsa-miR-374c-5p, hsa-miR-375-3p, hsa-miR-376a-2-5p, hsa-miR-376b-3p, hsa-miR-376b-5p, hsa-miR-376c-5p, hsa-miR-377-3p, hsa-miR-377-5p, hsa-miR-378a-3p, hsa-miR-378b, hsa-miR-378c, hsa-miR-378d, hsa-miR-378e, hsa-miR-378f, hsa-miR-378h, hsa-miR-378i, hsa-miR-378j,
hsa-miR-382-5p, hsa-miR-383-3p, hsa-miR-383-5p, hsa-miR-3911, hsa-miR-3912-5p, hsa-miR-3916, hsa-miR-3918, hsa-miR-3919, hsa-miR-3922-5p, hsa-miR-3924, hsa-miR-3925-5p, hsa-miR-3926, hsa-miR-3927-3p, hsa-miR-3928-3p, hsa-miR-3928-5p, hsa-miR-3929, hsa-miR-3934-5p, hsa-miR-3935, hsa-miR-3937, hsa-miR-3941, hsa-miR-3942-5p, hsa-miR-3943, hsa-miR-3944-5p, hsa-miR-3973, hsa-miR-3978,
hsa-miR-411-5p, hsa-miR-412-3p, hsa-miR-421, hsa-miR-422a, hsa-miR-423-3p, hsa-miR-423-5p, hsa-miR-424-5p, hsa-miR-4257, hsa-miR-4262, hsa-miR-4263, hsa-miR-4270, hsa-miR-4271, hsa-miR-4272, hsa-miR-4276, hsa-miR-4278, hsa-miR-4279, hsa-miR-4282, hsa-miR-4284, hsa-miR-4287, hsa-miR-4292, hsa-miR-4294, hsa-miR-4295, hsa-miR-4297, hsa-miR-4298, hsa-miR-4303,
hsa-miR-4306, hsa-miR-4308, hsa-miR-4309, hsa-miR-4310, hsa-miR-4312, hsa-miR-4316, hsa-miR-4319, hsa-miR-432-5p, hsa-miR-4323, hsa-miR-4327, hsa-miR-4330, hsa-miR-4418, hsa-miR-4421, hsa-miR-4423-3p, hsa-miR-4423-5p, hsa-miR-4427, hsa-miR-4429, hsa-miR-4430, hsa-miR-4433a-3p, hsa-miR-4435, hsa-miR-4441, hsa-miR-4446-5p, hsa-miR-4447, hsa-miR-4449, hsa-miR-4451,
hsa-miR-4455, hsa-miR-4458, hsa-miR-4460, hsa-miR-4465, hsa-miR-4468, hsa-miR-4469, hsa-miR-4472, hsa-miR-4475, hsa-miR-4476, hsa-miR-4478, hsa-miR-4480, hsa-miR-4482-3p, hsa-miR-4483, hsa-miR-4484, hsa-miR-4485-5p, hsa-miR-4487, hsa-miR-4492, hsa-miR-4494, hsa-miR-4495, hsa-miR-4498, hsa-miR-4499, hsa-miR-449a, hsa-miR-449b-5p, hsa-miR-449c-3p, hsa-miR-449c-5p,
hsa-miR-4500, hsa-miR-450b-5p, hsa-miR-4512, hsa-miR-4513, hsa-miR-4514, hsa-miR-4518, hsa-miR-4519, hsa-miR-451b, hsa-miR-452-3p, hsa-miR-4524a-3p, hsa-miR-4524a-5p, hsa-miR-4524b-3p, hsa-miR-4524b-5p, hsa-miR-4525, hsa-miR-4534, hsa-miR-4537, hsa-miR-454-3p, hsa-miR-4540, hsa-miR-455-3p, hsa-miR-4634, hsa-miR-4635, hsa-miR-4636, hsa-miR-4638-3p, hsa-miR-4638-5p, hsa-miR-4639-3p,
hsa-miR-4640-3p, hsa-miR-4640-5p, hsa-miR-4644, hsa-miR-4645-5p, hsa-miR-4649-3p, hsa-miR-4650-3p, hsa-miR-4653-3p, hsa-miR-4659a-3p, hsa-miR-4659b-3p, hsa-miR-4662a-3p, hsa-miR-4662a-5p, hsa-miR-4665-5p, hsa-miR-4668-3p, hsa-miR-4668-5p, hsa-miR-4670-3p, hsa-miR-4671-3p, hsa-miR-4673, hsa-miR-4676-5p, hsa-miR-4680-3p, hsa-miR-4684-3p, hsa-miR-4685-3p, hsa-miR-4685-5p, hsa-miR-4687-5p, hsa-miR-4689, hsa-miR-4690-5p,
hsa-miR-4692, hsa-miR-4693-3p, hsa-miR-4694-5p, hsa-miR-4695-3p, hsa-miR-4697-3p, hsa-miR-4698, hsa-miR-4699-5p, hsa-miR-4701-3p, hsa-miR-4701-5p, hsa-miR-4703-5p, hsa-miR-4707-3p, hsa-miR-4708-3p, hsa-miR-4708-5p, hsa-miR-4709-3p, hsa-miR-4709-5p, hsa-miR-4711-3p, hsa-miR-4712-3p, hsa-miR-4713-5p, hsa-miR-4714-3p, hsa-miR-4722-3p, hsa-miR-4722-5p, hsa-miR-4723-5p, hsa-miR-4724-3p, hsa-miR-4725-3p, hsa-miR-4726-5p,
hsa-miR-4727-3p, hsa-miR-4728-3p, hsa-miR-4728-5p, hsa-miR-4731-3p, hsa-miR-4731-5p, hsa-miR-4732-3p, hsa-miR-4733-3p, hsa-miR-4735-3p, hsa-miR-4735-5p, hsa-miR-4736, hsa-miR-4739, hsa-miR-4746-3p, hsa-miR-4747-5p, hsa-miR-4752, hsa-miR-4753-3p, hsa-miR-4753-5p, hsa-miR-4755-3p, hsa-miR-4755-5p, hsa-miR-4756-3p, hsa-miR-4756-5p, hsa-miR-4758-3p, hsa-miR-4760-5p, hsa-miR-4761-5p, hsa-miR-4763-3p, hsa-miR-4763-5p,
hsa-miR-4764-5p, hsa-miR-4768-3p, hsa-miR-4770, hsa-miR-4771, hsa-miR-4772-3p, hsa-miR-4772-5p, hsa-miR-4775, hsa-miR-4777-3p, hsa-miR-4778-3p, hsa-miR-4781-3p, hsa-miR-4782-5p, hsa-miR-4783-3p, hsa-miR-4784, hsa-miR-4786-5p, hsa-miR-4789-3p, hsa-miR-4789-5p, hsa-miR-4795-3p, hsa-miR-4796-3p, hsa-miR-4797-5p, hsa-miR-4800-3p, hsa-miR-4801, hsa-miR-4802-5p, hsa-miR-483-3p, hsa-miR-483-5p, hsa-miR-484,
hsa-miR-485-5p, hsa-miR-488-3p, hsa-miR-488-5p, hsa-miR-490-3p, hsa-miR-493-5p, hsa-miR-494-3p, hsa-miR-495-3p, hsa-miR-495-5p, hsa-miR-496, hsa-miR-497-5p, hsa-miR-498-5p, hsa-miR-4999-3p, hsa-miR-5001-3p, hsa-miR-5001-5p, hsa-miR-5004-5p, hsa-miR-5006-3p, hsa-miR-500a-3p, hsa-miR-500b-3p, hsa-miR-5010-3p, hsa-miR-5010-5p, hsa-miR-5011-5p, hsa-miR-503-5p, hsa-miR-504-3p, hsa-miR-505-5p, hsa-miR-507,
hsa-miR-5087, hsa-miR-5089-5p, hsa-miR-509-3-5p, hsa-miR-509-5p, hsa-miR-5093, hsa-miR-5094, hsa-miR-510-3p, hsa-miR-511-3p, hsa-miR-513b-3p, hsa-miR-513c-5p, hsa-miR-514b-5p, hsa-miR-516b-5p, hsa-miR-5186, hsa-miR-5189-5p, hsa-miR-518c-5p, hsa-miR-5194, hsa-miR-5195-3p, hsa-miR-5195-5p, hsa-miR-5196-5p, hsa-miR-519a-3p, hsa-miR-519b-3p, hsa-miR-519c-3p, hsa-miR-519d-3p, hsa-miR-520a-3p, hsa-miR-520a-5p,
hsa-miR-520b-3p, hsa-miR-520c-3p, hsa-miR-520d-3p, hsa-miR-520e-3p, hsa-miR-520f-3p, hsa-miR-520g-3p, hsa-miR-520h, hsa-miR-525-5p, hsa-miR-526b-3p, hsa-miR-526b-5p, hsa-miR-532-3p, hsa-miR-532-5p, hsa-miR-539-5p, hsa-miR-544a, hsa-miR-545-3p, hsa-miR-548a-5p, hsa-miR-548ab, hsa-miR-548ac, hsa-miR-548ad-5p, hsa-miR-548ae-3p, hsa-miR-548ae-5p, hsa-miR-548ah-3p, hsa-miR-548ah-5p, hsa-miR-548aj-3p, hsa-miR-548aj-5p,
hsa-miR-548ak, hsa-miR-548am-3p, hsa-miR-548am-5p, hsa-miR-548ao-3p, hsa-miR-548ap-5p, hsa-miR-548aq-3p, hsa-miR-548aq-5p, hsa-miR-548ar-5p, hsa-miR-548as-5p, hsa-miR-548au-3p, hsa-miR-548au-5p, hsa-miR-548av-5p, hsa-miR-548aw, hsa-miR-548ay-5p, hsa-miR-548b-5p, hsa-miR-548bb-3p, hsa-miR-548bb-5p, hsa-miR-548c-3p, hsa-miR-548c-5p, hsa-miR-548d-3p, hsa-miR-548d-5p, hsa-miR-548e-5p, hsa-miR-548f-5p, hsa-miR-548g-5p, hsa-miR-548h-3p,
hsa-miR-548h-5p, hsa-miR-548i, hsa-miR-548j-3p, hsa-miR-548j-5p, hsa-miR-548k, hsa-miR-548l, hsa-miR-548m, hsa-miR-548o-3p, hsa-miR-548o-5p, hsa-miR-548p, hsa-miR-548s, hsa-miR-548w, hsa-miR-548x-3p, hsa-miR-548x-5p, hsa-miR-548y, hsa-miR-548z, hsa-miR-550a-3-5p, hsa-miR-550a-3p, hsa-miR-550a-5p, hsa-miR-550b-2-5p, hsa-miR-551b-5p, hsa-miR-552-3p, hsa-miR-557, hsa-miR-5579-5p, hsa-miR-5581-3p,
hsa-miR-5581-5p, hsa-miR-5582-3p, hsa-miR-5583-3p, hsa-miR-5584-3p, hsa-miR-5586-3p, hsa-miR-5587-5p, hsa-miR-5589-5p, hsa-miR-559, hsa-miR-5590-3p, hsa-miR-5681a, hsa-miR-5688, hsa-miR-5690, hsa-miR-5692b, hsa-miR-5692c, hsa-miR-5693, hsa-miR-5697, hsa-miR-5698, hsa-miR-5699-3p, hsa-miR-5699-5p, hsa-miR-570-3p, hsa-miR-5706, hsa-miR-5707, hsa-miR-571, hsa-miR-573, hsa-miR-5739,
hsa-miR-574-5p, hsa-miR-575, hsa-miR-576-5p, hsa-miR-577, hsa-miR-578, hsa-miR-582-5p, hsa-miR-583, hsa-miR-586, hsa-miR-588, hsa-miR-591, hsa-miR-593-3p, hsa-miR-595, hsa-miR-596, hsa-miR-603, hsa-miR-6073, hsa-miR-6076, hsa-miR-6077, hsa-miR-6081, hsa-miR-6082, hsa-miR-6086, hsa-miR-6088, hsa-miR-612, hsa-miR-6124, hsa-miR-6128, hsa-miR-6132,
hsa-miR-6134, hsa-miR-615-3p, hsa-miR-616-5p, hsa-miR-6165, hsa-miR-619-5p, hsa-miR-625-5p, hsa-miR-629-3p, hsa-miR-633, hsa-miR-636, hsa-miR-641, hsa-miR-642a-5p, hsa-miR-643, hsa-miR-644a, hsa-miR-646, hsa-miR-649, hsa-miR-6499-3p, hsa-miR-650, hsa-miR-6501-3p, hsa-miR-6501-5p, hsa-miR-6502-3p, hsa-miR-6504-3p, hsa-miR-6506-5p, hsa-miR-6507-3p, hsa-miR-6507-5p, hsa-miR-6509-3p,
hsa-miR-651-5p, hsa-miR-6510-5p, hsa-miR-6511a-3p, hsa-miR-6511a-5p, hsa-miR-6511b-3p, hsa-miR-6512-3p, hsa-miR-6514-3p, hsa-miR-6514-5p, hsa-miR-6515-3p, hsa-miR-6515-5p, hsa-miR-6516-5p, hsa-miR-652-3p, hsa-miR-653-5p, hsa-miR-655-3p, hsa-miR-655-5p, hsa-miR-659-3p, hsa-miR-660-3p, hsa-miR-661, hsa-miR-665, hsa-miR-670-5p, hsa-miR-671-3p, hsa-miR-6716-5p, hsa-miR-6718-5p, hsa-miR-6720-5p, hsa-miR-6722-3p,
hsa-miR-6724-5p, hsa-miR-6727-3p, hsa-miR-6730-5p, hsa-miR-6731-5p, hsa-miR-6733-3p, hsa-miR-6733-5p, hsa-miR-6734-5p, hsa-miR-6736-3p, hsa-miR-6736-5p, hsa-miR-6738-5p, hsa-miR-6739-5p, hsa-miR-6740-3p, hsa-miR-6741-3p, hsa-miR-6741-5p, hsa-miR-6742-3p, hsa-miR-6744-5p, hsa-miR-6745, hsa-miR-6746-5p, hsa-miR-6747-3p, hsa-miR-6748-3p, hsa-miR-6749-3p, hsa-miR-6751-3p, hsa-miR-6753-5p, hsa-miR-6754-3p, hsa-miR-6754-5p,
hsa-miR-6756-5p, hsa-miR-676-5p, hsa-miR-6760-3p, hsa-miR-6764-5p, hsa-miR-6765-3p, hsa-miR-6766-5p, hsa-miR-6769a-3p, hsa-miR-6769a-5p, hsa-miR-6769b-5p, hsa-miR-6770-5p, hsa-miR-6771-3p, hsa-miR-6773-5p, hsa-miR-6776-5p, hsa-miR-6777-3p, hsa-miR-6778-3p, hsa-miR-6779-3p, hsa-miR-6779-5p, hsa-miR-6780a-3p, hsa-miR-6780a-5p, hsa-miR-6780b-5p, hsa-miR-6781-3p, hsa-miR-6781-5p, hsa-miR-6783-3p, hsa-miR-6783-5p, hsa-miR-6785-5p,
hsa-miR-6787-3p, hsa-miR-6788-5p, hsa-miR-6789-5p, hsa-miR-6791-3p, hsa-miR-6791-5p, hsa-miR-6793-3p, hsa-miR-6794-3p, hsa-miR-6797-3p, hsa-miR-6797-5p, hsa-miR-6798-5p, hsa-miR-6799-5p, hsa-miR-6802-3p, hsa-miR-6804-3p, hsa-miR-6804-5p, hsa-miR-6805-5p, hsa-miR-6806-3p, hsa-miR-6807-5p, hsa-miR-6808-5p, hsa-miR-6811-3p, hsa-miR-6817-3p, hsa-miR-6818-3p, hsa-miR-6818-5p, hsa-miR-6819-3p, hsa-miR-6822-3p, hsa-miR-6824-5p,
hsa-miR-6825-5p, hsa-miR-6826-5p, hsa-miR-6828-5p, hsa-miR-6829-3p, hsa-miR-6831-5p, hsa-miR-6832-5p, hsa-miR-6836-3p, hsa-miR-6836-5p, hsa-miR-6837-5p, hsa-miR-6838-3p, hsa-miR-6838-5p, hsa-miR-6839-5p, hsa-miR-6840-3p, hsa-miR-6843-3p, hsa-miR-6846-5p, hsa-miR-6847-5p, hsa-miR-6848-3p, hsa-miR-6848-5p, hsa-miR-6849-3p, hsa-miR-6851-5p, hsa-miR-6852-5p, hsa-miR-6854-3p, hsa-miR-6855-3p, hsa-miR-6858-3p, hsa-miR-6858-5p,
hsa-miR-6859-5p, hsa-miR-6860, hsa-miR-6866-5p, hsa-miR-6867-3p, hsa-miR-6867-5p, hsa-miR-6870-5p, hsa-miR-6871-3p, hsa-miR-6872-3p, hsa-miR-6873-3p, hsa-miR-6873-5p, hsa-miR-6874-3p, hsa-miR-6875-3p, hsa-miR-6876-5p, hsa-miR-6877-3p, hsa-miR-6877-5p, hsa-miR-6878-5p, hsa-miR-6879-3p, hsa-miR-6881-3p, hsa-miR-6882-5p, hsa-miR-6883-5p, hsa-miR-6884-3p, hsa-miR-6884-5p, hsa-miR-6887-3p, hsa-miR-6890-3p, hsa-miR-6891-3p,
hsa-miR-6892-5p, hsa-miR-6893-5p, hsa-miR-6894-3p, hsa-miR-6895-3p, hsa-miR-6895-5p, hsa-miR-7-5p, hsa-miR-708-5p, hsa-miR-7106-5p, hsa-miR-7108-3p, hsa-miR-7109-3p, hsa-miR-7110-3p, hsa-miR-7111-3p, hsa-miR-7111-5p, hsa-miR-7113-3p, hsa-miR-7114-3p, hsa-miR-7150, hsa-miR-7151-3p, hsa-miR-7151-5p, hsa-miR-7152-5p, hsa-miR-7153-5p, hsa-miR-7154-3p, hsa-miR-7156-3p, hsa-miR-7157-5p, hsa-miR-7160-5p, hsa-miR-7161-3p,
hsa-miR-744-3p, hsa-miR-744-5p, hsa-miR-7515, hsa-miR-759, hsa-miR-760, hsa-miR-761, hsa-miR-762, hsa-miR-764, hsa-miR-765, hsa-miR-766-5p, hsa-miR-7845-5p, hsa-miR-7850-5p, hsa-miR-7851-3p, hsa-miR-7853-5p, hsa-miR-7977, hsa-miR-802, hsa-miR-8054, hsa-miR-8055, hsa-miR-8056, hsa-miR-8057, hsa-miR-8061, hsa-miR-8064, hsa-miR-8065, hsa-miR-8068, hsa-miR-8069,
hsa-miR-8073, hsa-miR-8075, hsa-miR-8082, hsa-miR-8085, hsa-miR-8086, hsa-miR-8485, hsa-miR-875-3p, hsa-miR-876-5p, hsa-miR-877-3p, hsa-miR-877-5p, hsa-miR-885-5p, hsa-miR-887-5p, hsa-miR-888-3p, hsa-miR-888-5p, hsa-miR-890, hsa-miR-9-3p, hsa-miR-9-5p, hsa-miR-92a-3p, hsa-miR-92b-3p, hsa-miR-93-5p, hsa-miR-935, hsa-miR-936, hsa-miR-939-3p, hsa-miR-940, hsa-miR-9500,
hsa-miR-96-5p, hsa-miR-98-5p, hsa-miR-99a-5p

microRNA set: macroautophagy (GO:0016236)
